# astral microtubule organization

Organism: Xenopus tropicalis
Source: Gene Ontology annotations
Aspect: biological process
Evidence codes: IBA biological aspect of ancestor

A process that is carried out at the cellular level which results in the assembly, arrangement of constituent parts, or disassembly of astral microtubules, any of the spindle microtubules that radiate in all directions from the spindle poles.

Genes annotated directly (3):
- tacc3 (transforming acidic coiled-coil containing protein 3): involved in, IBA
- tacc1 (transforming, acidic coiled-coil containing protein 1): involved in, IBA
- tacc2 (transforming, acidic coiled-coil containing protein 2): involved in, IBA

Identifier: GO:0030953
Synonyms: astral microtubule organisation
Parent terms: is a spindle organization; is a cytoplasmic microtubule organization
